Organism: Homo sapiens
Source: Probes & Drugs

Targets (9):
- DNMT1 (DNA methyltransferase 1): biochemical pActivity 4.19
- KLKB1 (kallikrein B1): biochemical pActivity 4.17
- DNMT3B (DNA methyltransferase 3 beta): biochemical pActivity 4.35
- MAS1 (MAS1 proto-oncogene, G protein-coupled receptor): biochemical pActivity 5.1
- LEF: biochemical pActivity 5.58
- MMP9 (matrix metallopeptidase 9): biochemical pActivity 4.36
- DNMT3L (DNA methyltransferase 3 like): biochemical pActivity 5.85
- DNMT3A (DNA methyltransferase 3 alpha): biochemical pActivity 5.85
- CTSB (cathepsin B): biochemical pActivity 4.04

Compound: NSC-622445
